Organism: Homo sapiens
Source: Rat Genome Database disease ontology annotations
Evidence codes: EXP inferred from experiment; IEP expression pattern; ISO sequence orthology

Genes annotated directly (6):
- AICDA (activation induced cytidine deaminase): EXP from CTD PMID:21570118
- BCR (BCR activator of RhoGEF and GTPase): EXP from CTD PMID:21570118
- ESR2 (estrogen receptor 2): ISO PMID:12740446
- HMOX1 (heme oxygenase 1): IEP PMID:22139798
- MIR150 (microRNA 150): IEP PMID:21501493
- TCN2 (transcobalamin 2): IEP PMID:1059479

Disease: Blast Crisis
An advanced phase of chronic myelogenous leukemia, characterized by a rapid increase in the proportion of immature white blood cells (blasts) in the blood and bone marrow to greater than 30%.
Identifier: DOID:9002473
Synonyms: Blast Crises; Blast Phase; BLAST PHASE CHRONIC MYELOGENOUS LEUKEMIA, BCR-ABL1 POSITIVE; Blast Phases
Parent terms: is a chronic myeloid leukemia; is a Neoplastic Cell Transformation
